Relations of Homo sapiens ZC3H12D in curated interaction databases, through Pathway Commons

ZC3H12D interacts with RIGI (BioGRID) [PMID 32513696]; ZC3H12A (BioGRID) [PMID 26134560].
ZC3H12D is in a complex with ZC3H12A (CORUM) [PMID 26134560].